Organism: Dictyostelium discoideum
Source: Gene Ontology annotations
Aspect: biological process
Evidence codes: IBA biological aspect of ancestor; IEA electronic annotation; ISS sequence or structural similarity

Genes annotated directly (2):
- rae1 (WD40 repeat-containing protein): acts upstream of or within, ISS
- DDB_G0267918 (hypothetical protein): involved in, IEA; IBA

Genes annotated directly: involved in, IBA (11):
DDB_G0284241, DDB_G0274327, ranB, DDB_G0289573, DDB_G0279663, thoc2, DDB_G0269502, nup133, nup93, ranA, helC

GO term: poly(A)+ mRNA export from nucleus
The directed movement of poly(A)+ mRNA out of the nucleus into the cytoplasm.
Identifier: GO:0016973
Synonyms: poly(A) mRNA export from nucleus; poly(A)+ mRNA export from cell nucleus; poly(A)+ mRNA export out of nucleus; poly(A)+ mRNA transport from nucleus to cytoplasm; poly(A)+ mRNA-nucleus export
Parent terms: is a mRNA export from nucleus
